# positive regulation of interferon-alpha production

Organism: Danio rerio
Source: Gene Ontology annotations
Aspect: biological process
Evidence codes: IEA electronic annotation

Any process that activates or increases the frequency, rate, or extent of interferon-alpha production.

Genes annotated directly (1):
- mavs (mitochondrial antiviral signaling protein): involved in, IEA

Identifier: GO:0032727
Synonyms: up regulation of interferon-alpha production; up-regulation of interferon-alpha production; upregulation of interferon-alpha production
Parent terms: is a positive regulation of type I interferon production; is a regulation of interferon-alpha production
Regulates: positively regulates interferon-alpha production
